Disease: Miyoshi muscular dystrophy 3
Species: Rattus norvegicus
Database: Rat Genome Database disease ontology annotations
Description: A Miyoshi muscular dystrophy that has material basis in mutation in the ANO5 gene on chromosome 11p14.
Identifier: DOID:0070201
Synonyms: Miyoshi myopathy 3; MMD3
Parent terms: is a autosomal recessive disease; is a Miyoshi muscular dystrophy
Evidence codes: ISO sequence orthology

Genes annotated directly (3):
- Tnni3 (troponin I3, cardiac type): ISO from ClinVar PMID:11735257
- Lama4 (laminin subunit alpha 4): ISO from ClinVar PMID:25326637
- Ano5 (anoctamin 5): ISO from CTD; ISO from OMIM; ISO from ClinVar PMID:17576681; 1 more
